Organism: Homo sapiens
Source: Rat Genome Database disease ontology annotations
Evidence codes: EXP inferred from experiment; IAGP association of genotype and phenotype; IEP expression pattern; ISO sequence orthology

Genes annotated directly (8):
- ADAR (adenosine deaminase RNA specific): IAGP from ClinVar
- ARG1 (arginase 1): ISO PMID:19666777
- CRELD1 (CRELD disulfide isomerase 1): IAGP from ClinVar PMID:25741868
- EDN1 (endothelin 1): ISO PMID:11230327; ISO PMID:8764295
- LEP (leptin): IEP PMID:11809994
- MAGEL2 (MAGE family member L2): IAGP from ClinVar PMID:25741868
- NPPA (natriuretic peptide A): EXP from CTD PMID:11311734
- PDYN (prodynorphin): EXP from CTD PMID:11311734

Disease: Hypercapnia
A clinical manifestation of abnormal increase in the amount of carbon dioxide in arterial blood.
Identifier: DOID:9001443
Parent terms: is a Respiratory Signs and Symptoms
